hsa-miR-452-5p
Homo sapiens, ENCORI (starBase), predicted sites supported by Argonaute CLIP-seq

Targets (1248):
AAK1, AASDHPPT, ABHD17B, ABI1, ABL2, ABLIM1, AC068896.1, AC244197.3, ACAP2, ACTR2, ACTR3, ACTR3B, ACVR2B, ADAM10, ADAM17, ADAMTS1, ADAR, ADD3, ADGRL4, ADIPOR2, ADNP2, ADORA2B, AFF1, AFF3, AFF4,
AGFG1, AGO4, AGPAT5, AHCYL1, AHNAK, AHRR, AJUBA, AK5, AKAP11, AKAP13, AKIRIN1, ALG2, ALKBH5, AMMECR1L, AMOTL1, AMOTL2, ANAPC13, ANK2, ANKHD1, ANKHD1-EIF4EBP3, ANKRD11, ANKRD17, ANKRD27, ANKRD46, ANKS1B,
ANLN, ANTXR1, ANXA2, AP002748.5, AP1S2, AP3M1, AP5M1, APC, APCDD1, APLN, APMAP, ARF4, ARFGAP3, ARFGEF1, ARFGEF2, ARFIP1, ARGLU1, ARHGAP12, ARHGEF10, ARHGEF12, ARHGEF17, ARID2, ARID4B, ARID5B, ARIH1,
ARIH2, ARL1, ARL4A, ARL5B, ARL6IP1, ARMCX1, ARMCX3, ARNT2, ARPP19, ASAH1, ASAP2, ASXL2, ATAD1, ATE1, ATF6, ATIC, ATL3, ATMIN, ATOSA, ATP11A, ATP13A3, ATP2B1, ATP2B4, ATP5F1B, ATP5IF1,
ATP5MC3, ATP5PB, ATP6V1A, ATP6V1B2, ATP6V1G1, ATP8A1, ATXN1, ATXN1L, ATXN7L3B, AVL9, B4GALT6, BAALC, BACH1, BASP1, BAZ2B, BBS1, BBS10, BCAS1, BCAS2, BCAS3, BCL2, BCL2L2, BCL7B, BCLAF1, BCLAF3,
BICD2, BLOC1S5, BMAL2, BMF, BMI1, BMP2K, BOD1L1, BPNT2, BPTF, BRK1, BRMS1L, BRPF3, BTBD1, BTBD3, BTRC, BUB3, BZW1, C12orf43, C17orf58, C1orf115, C1orf52, C2orf42, C5, C5orf24, C8orf33,
CA13, CACNA2D1, CALCOCO2, CALCRL, CALM3, CALU, CAMSAP2, CAND1, CANX, CASD1, CBFB, CBL, CBX2, CCDC117, CCDC47, CCDC6, CCDC91, CCND2, CCNG1, CCNG2, CCNT2, CD164, CD200R1, CD47, CDC27,
CDC42SE1, CDCA4, CDCA7L, CDCP1, CDK12, CDK13, CDK17, CDK6, CDKN1B, CDR2, CDV3, CELF2, CENPC, CEP350, CEP85L, CEP95, CERK, CERS6, CGGBP1, CHD2, CHD7, CHMP2B, CHN1, CHRM3, CHST3,
CHSY1, CIAO2A, CIPC, CIT, CKS2, CLASP2, CLDN11, CLDN12, CLIP1, CLK3, CLOCK, CLTC, CNIH1, CNOT11, CNOT6, CNOT6L, CNP, COL11A1, COL21A1, COL4A6, COL5A2, COL6A1, COL6A3, COMMD6, COPB1,
COPS2, COPS7B, COPS8, COX15, COX4I1, COX5A, CPEB2, CPEB4, CPLX2, CPNE8, CPSF6, CPT1A, CRCP, CREBZF, CREG1, CRIM1, CRK, CRKL, CRY1, CRY2, CSNK1A1, CSNK1G3, CSRNP3, CTDSP2, CTSC,
CUL4A, CUL4B, CYB5B, DAAM1, DAAM2, DACT3, DAG1, DARS1, DCAF16, DCK, DCTN4, DCTN5, DCUN1D1, DCUN1D4, DDI2, DDIT4, DDOST, DDX1, DDX17, DDX21, DEGS1, DEK, DENND4C, DENND6A, DERL1,
DESI2, DHCR24, DHX35, DIDO1, DIMT1, DIPK2A, DIS3, DIXDC1, DKK3, DLAT, DLG3, DMTF1, DNAJA2, DNAJA3, DOCK1, DOCK4, DOCK9, DPY19L1, DR1, DSTN, DUSP1, DUSP6, DUT, DYNLT3, DYRK1A,
DZIP3, E2F3, EDEM1, EEA1, EEF1AKMT2, EEIG2, EFEMP1, EFNA1, EGFR, EIF1, EIF2AK1, EIF2AK3, EIF2S2, EIF3H, EIF4A2, EIF4EBP2, EIF4H, EIF5, ELOVL5, ELOVL6, EMC10, ENAH, ENPP1, ENPP4, ENSA,
EPB41, EPB41L1, EPHB4, EPN2, EPRS1, EPS8, ERBIN, ERI1, ERI2, ESR1, ESS2, ESYT2, ETFRF1, ETNK1, ETV5, EVI2A, EVI5, EXT2, EZR, F2R, FADS1, FAF2, FAIM2, FAM107B, FAM120A,
FAM168B, FAM171B, FAM53C, FAM76B, FAM8A1, FBXL3, FBXO10, FBXO28, FBXO45, FBXW11, FBXW2, FBXW7, FDFT1, FEM1C, FGD4, FGF12, FHDC1, FHIP2A, FIGN, FKBP5, FKTN, FLRT2, FNDC3A, FOS, FOSL1,
FOXK2, FOXO1, FRAT2, FRMD6, FSD1L, FUBP1, FXYD6, FYTTD1, FZD5, G2E3, GABPA, GABRA4, GAS1, GASK1B, GCC2, GDAP2, GFRA1, GGA3, GJA1, GJC1, GLCCI1, GLO1, GLUD1, GMCL1, GMFB,
GNA12, GNB1, GNG12, GNL3L, GNPNAT1, GOLGA1, GOLGB1, GOLM2, GOT1, GPATCH8, GPC4, GPR107, GPR137, GPR155, GPR180, GPRIN3, GRPEL2, GTF3C2, GTPBP10, GTPBP3, GUCD1, GXYLT1, H2AZ2, H3-3B, HACD3,
HADHB, HAPSTR1, HAT1, HEPACAM, HERC4, HERPUD1, HERPUD2, HHIP, HIP1, HIPK1, HIPK2, HMBOX1, HMGCS1, HNRNPA1, HNRNPA2B1, HNRNPA3, HNRNPH1, HNRNPU, HOMER1, HOXA3, HOXA9, HP1BP3, HSPA9, HSPB6, HSPB8,
HSPG2, HUWE1, HYCC1, HYCC2, IAPP, IBTK, ID4, IDI1, IDS, IFNGR1, IGF1R, IGF2BP1, IGF2BP2, IGHMBP2, IKZF5, IL13RA1, IL1A, IL6ST, ILF3, IMP3, IMPA1, INHBA, INO80D, INPP4A, INSIG1,
INTS8, IPMK, IPO5, IPO8, IREB2, IRF2BPL, IRF4, IRS2, ITGA6, ITGB1, ITGB8, ITPR1, ITPR3, ITPRID2, ITPRIPL2, IVNS1ABP, JKAMP, JMJD1C, JOSD1, JPT2, JRKL, KBTBD11-OT1, KBTBD6, KCNA4, KCNMB4,
KCTD10, KCTD12, KCTD20, KCTD3, KCTD8, KDELR2, KDM3B, KDM4B, KDM5A, KDM5B, KDM6B, KDM7A, KIAA0513, KIAA0930, KIF1A, KIF20A, KIF3A, KIF5C, KLHL14, KLHL2, KLHL5, KMT2A, KMT2C, KMT5B, KPNA1,
KRABD5, LAMA4, LAMC1, LAMP1, LANCL1, LAPTM5, LARP7, LARS2, LATS1, LBR, LCOR, LDLRAD4, LEPROT, LGR4, LIFR, LIG4, LIN28B, LIN7C, LIPA, LMAN1, LMBR1, LMNB1, LNPK, LONP2, LONRF2,
LPCAT1, LPL, LRIF1, LRP6, LRRC19, LRRC58, LRRC59, LRRC8C, LSG1, LUC7L2, LUC7L3, LYRM7, MANF, MAP1B, MAP1LC3B, MAP2K4, MAP3K2, MAP3K20, MAP4, MAP4K4, MAPK1, MAPK1IP1L, MAPKAPK5, MARCHF5, MARCHF7,
MATR3, MBNL2, MBP, MBTD1, MCFD2, MCL1, MDM2, MECOM, MED23, MED4, MED6, MEF2D, MEGF9, MEIS1, MEST, METAP2, MEX3B, MFN1, MGAT2, MGAT4A, MGRN1, MIB1, MIER1, MIER3, MIGA2,
MINDY2, MIS18BP1, MKLN1, MLLT10, MMP16, MOB4, MOCS2, MOSMO, MPDZ, MPZL1, MRE11, MRPL14, MRPL19, MRPL34, MRPS23, MRPS6, MRPS7, MRTFB, MSANTD4, MSI1, MTAP, MTCL1, MTDH, MTF2, MTHFD2,
MTMR12, MTMR6, MTMR9, MTPN, MTR, MTREX, MTURN, MTUS1, MYBL1, MYO1B, MYO5A, MYPOP, MZT1, N4BP2, NAA15, NAA30, NAB1, NAV3, NBR1, NCOA3, NCOA7, NCOR1, NDC1, NDUFAF7, NEDD4L,
NFAT5, NFATC2, NFATC2IP, NFIB, NIBAN1, NIPA1, NIPAL3, NKIRAS1, NKTR, NLGN1, NPEPPS, NPM1, NPNT, NPTN, NPTXR, NR3C1, NRAS, NREP, NRP1, NSD2, NSD3, NT5E, NTN4, NTRK2, NUCKS1,
NUDT16, NUDT21, NUMA1, NUP188, NUP62CL, OLR1, ONECUT2, ORC2, ORC4, OSBPL8, OXR1, P2RY1, PAFAH1B1, PAG1, PAK2, PALLD, PALM2AKAP2, PAPOLA, PAQR8, PARD6B, PARK7, PATL1, PAWR, PBDC1, PBRM1,
PCBP2, PCDH18, PCDHGA1, PCDHGA10, PCDHGA11, PCDHGA12, PCDHGA2, PCDHGA3, PCDHGA4, PCDHGA5, PCDHGA6, PCDHGA7, PCDHGA8, PCDHGA9, PCDHGB1, PCDHGB2, PCDHGB3, PCDHGB4, PCDHGB5, PCDHGB6, PCDHGB7, PCDHGC3, PCDHGC4, PCDHGC5, PCMT1,
PCMTD1, PCNP, PCSK9, PDCD6-AHRR, PDE12, PDIA3, PDIK1L, PDLIM5, PDPN, PDXK, PDZD8, PEAK1, PEG3, PER3, PGAM5, PGF, PGK1, PGM2L1, PGRMC1, PHC3, PHF3, PHF6, PHLDB2, PHTF2, PHYH,
PICALM, PIK3C2A, PIM3, PKN2, PLA2G12A, PLA2G4A, PLEKHA1, PLEKHA2, PLEKHB1, PLEKHB2, PLEKHG3, PLN, PLPP1, PLPP3, PLPP6, PLXNA2, PMAIP1, PMP22, PNMA8A, PNN, PNRC1, PODXL, POFUT1, POGLUT3, POGZ,
POM121, POP4, POU2F1, PPFIBP1, PPIL1, PPIP5K2, PPP1R12A, PPP1R3B, PPP2CA, PPP2R1B, PPP2R2A, PPP2R5E, PPP4R3A, PPP4R3B, PRDM1, PREB, PREPL, PRKAA1, PRKAA2, PRKACA, PRKAR1A, PRKAR2B, PRKCE, PRKX, PRNP,
PROSER1, PRP4K, PRPF40A, PRRC2C, PRTG, PSEN1, PSMB2, PSMD8, PSME4, PTAR1, PTBP3, PTGS2, PTK2, PTPN11, PTPRD, PTPRJ, PTPRU, PTTG1IP, PUM2, PURA, PURB, PURG, PUS7L, PXDN, QSER1,
RAB11A, RAB14, RAB21, RAB36, RAB6A, RAB9A, RABEP1, RAD17, RAD18, RAD21, RAD23B, RAI1, RALGAPA1, RAN, RANBP9, RAP2A, RAPGEF1, RAVER2, RB1CC1, RBBP9, RBL2, RBM47, RBMS1, RBPMS2, RC3H1,
RC3H2, RCOR1, RDH10, RELN, REPS2, RERE, RETREG1, REV3L, REXO1, RFC1, RFK, RFLNB, RGL1, RGMB, RGS4, RHOA, RHOBTB3, RHOQ, RIC1, RIMS4, RLIM, RNF11, RNF111, RNF139, RNF145,
RNF149, RNF157, RNF214, RNF44, ROBO2, ROCK2, RPA2, RPIA, RPL22, RPL37A, RPN1, RPS16, RPS6KA3, RRAGA, RRM2, RRP15, RRS1, RSU1, RTKN2, RTN3, RUFY2, RYBP, SAMD4A, SAR1A, SARS1,
SASH1, SBDS, SCD, SCD5, SCFD1, SCML2, SCOC, SCP2, SCRN1, SDC2, SDCBP, SEC23A, SEC24A, SEC31A, SEC63, SECISBP2L, SEH1L, SEL1L, SELENON, SEMA4C, SEMA6D, SEPTIN10, SEPTIN11, SERBP1, SERINC1,
SERP1, SERPINB9, SERPINE1, SERTAD2, SERTAD4, SETD2, SETD7, SF3B1, SH2B3, SH2D1B, SH3BP2, SH3BP4, SH3D19, SHANK3, SHC1, SHISAL1, SIAH1, SIAH2, SIKE1, SIPA1L1, SIPA1L2, SKP1, SLC12A2, SLC12A6, SLC19A2,
SLC23A2, SLC25A36, SLC25A37, SLC25A44, SLC2A3, SLC30A1, SLC31A1, SLC35B4, SLC35F6, SLC38A1, SLC38A2, SLC38A9, SLC39A10, SLC39A14, SLC44A1, SLC4A8, SLC6A15, SLC6A6, SLC71A2, SLC7A1, SLC7A11, SLC7A2, SLC7A5, SLC8A1, SLF2,
SLFN11, SLK, SMAD2, SMAD5, SMC4, SMC5, SMCR8, SMG1, SMURF1, SMYD4, SNAI2, SNAP29, SNAPC3, SNRK, SNRNP27, SOCS3, SOCS4, SOCS5, SOS1, SOS2, SOWAHC, SOX5, SOX7, SP3, SPAST,
SPIRE1, SPOCK1, SPRY2, SPRYD7, SPTLC2, SREK1IP1, SRGAP1, SRP54, SRPK1, SRSF3, SRSF6, SRSF9, SS18, SS18L1, SSR1, ST3GAL2, STAM2, STAU1, STC1, STC2, STK35, STMN1, STRN3, STS, STX12,
STX6, SUGP2, SULF1, SUMO3, SUN1, SUPT6H, SVIL, SWAP70, SYAP1, SYNJ1, SYNPO2, SYNRG, SYPL1, SYPL2, SYVN1, SZRD1, TAF8, TANC1, TAOK1, TAX1BP1, TBX5, TCEA1, TCEAL1, TCEAL7, TCF12,
TDG, TEAD1, TECRL, TENT2, TENT4B, TENT5C, TES, TET3, TEX261, TFAP2C, TFPI, TFRC, TGFBR1, TGFBR2, TGM2, THBD, TIAM1, TIGAR, TIMP2, TJP1, TLK1, TMBIM6, TMCC1, TMED10, TMED2,
TMED7, TMED7-TICAM2, TMED8, TMEM101, TMEM14B, TMEM14C, TMEM168, TMEM170A, TMEM184C, TMEM230, TMEM245, TMEM248, TMEM33, TMF1, TMOD2, TMOD3, TMX1, TMX3, TNFAIP3, TNFRSF10B, TNPO1, TNRC6A, TNRC6B, TOMM20, TOMM70,
TOP1, TP53INP1, TPBG, TPD52, TPD52L2, TPP1, TRA2A, TRA2B, TRAF5, TRAPPC2, TRIAP1, TRIB1, TRIB3, TRIM22, TRIM23, TRIM24, TRIM33, TRIM37, TRIM71, TRIR, TRMT11, TSC22D2, TSN, TSPYL1, TTC3,
TTL, TTLL7, TUBB6, TXNIP, TXNRD1, UBA6, UBE2D1, UBE2D2, UBE2D3, UBE2Z, UBN2, UBQLN4, UBXN4, UBXN7, UCK1, UFL1, UFM1, ULBP1, UNC50, USP14, USP46, USP9Y, UTY, VAMP1, VAPB,
VBP1, VCP, VEGFA, VEZF1, VGLL3, VKORC1L1, VMA21, VMP1, VPS26A, VPS26C, VPS37B, VPS4B, WAPL, WASF1, WASF3, WASL, WBP11, WDFY3, WDR26, WDR36, WDR37, WDR47, WDR48, WDR6, WNK1,
WNT5A, WSB2, WTAP, WWP1, XIAP, XPO1, XRCC2, XYLT1, YJU2B, YPEL5, YTHDC1, YTHDF2, YTHDF3, YWHAB, YWHAE, YWHAG, YY1, ZBTB20, ZBTB21, ZBTB24, ZBTB34, ZBTB38, ZBTB39, ZBTB41, ZBTB5,
ZBTB6, ZBTB7A, ZBTB7B, ZCCHC14, ZCCHC2, ZCCHC24, ZCCHC4, ZDHHC17, ZDHHC21, ZDHHC7, ZFAND3, ZFC3H1, ZFR, ZFYVE1, ZFYVE16, ZHX3, ZIC2, ZKSCAN1, ZNF106, ZNF124, ZNF207, ZNF217, ZNF229, ZNF24, ZNF264,
ZNF280C, ZNF280D, ZNF292, ZNF398, ZNF436, ZNF449, ZNF462, ZNF507, ZNF516, ZNF518A, ZNF532, ZNF592, ZNF627, ZNF644, ZNF678, ZNF689, ZNF770, ZNF780A, ZNF786, ZRANB2, ZXDB, ZYG11B, ZZZ3
